# Phelan-McDermid syndrome

Organism: Mus musculus
Source: Rat Genome Database disease ontology annotations
Evidence codes: IAGP association of genotype and phenotype; ISO sequence orthology

A chromosomal deletion syndrome that has material basis in a deletion, translocation, ring chromosome formation or other structural change of the terminal end of chromosome 22 in the 22q13 region or a disease-causing mutation of the SHANK3 gene and that is characterized by neonatal hypotonia, absent to severely delayed speech, global developmental delay, and minor dysmorphic facial features. Most cases of 22q13.3 deletion syndrome are not inherited with 20% of cases (autosomal dominant) inherited from a parent. The deletion occurs most often as a random event during the formation of reproductive cells (eggs or sperm) or in early fetal development.

Genes annotated directly (4):
- Col4a5 (collagen, type IV, alpha 5): ISO from ClinVar PMID:25741868
- Shank3 (SH3 and multiple ankyrin repeat domains 3): IAGP from MouseDO; ISO from OMIM; ISO from CTD PMID:16284256; 2 more
- Ins2 (insulin II): ISO from CTD PMID:18948358
- Tcf20 (transcription factor 20): IAGP from MouseDO

Identifier: DOID:0080354
Synonyms: 22q13.3 deletion syndrome; 22q13 deletion syndrome; chromosome 22q13.3 deletion syndrome; monosomy 22q13; monosomy 22q13 syndrome; PHMDS
Parent terms: is a chromosomal deletion syndrome
